# Motesanib

Organism: Homo sapiens
Source: KEA3, KinomeScan library
Content: kinases bound by a drug in KINOMEscan assays

Kinases bound (6):
- PGFRB
- CSF1R (colony stimulating factor 1 receptor)
- MAP3K20 (mitogen-activated protein kinase kinase kinase 20)
- FLT4 (fms related receptor tyrosine kinase 4)
- KIT (KIT proto-oncogene, receptor tyrosine kinase)
- PGFRA
